# Ski complex

Organism: Xenopus laevis
Source: Gene Ontology annotations
Aspect: cellular component
Evidence codes: IEA electronic annotation; ISS sequence or structural similarity

A protein complex that regulates RNA degradation by the exosome complex. In Saccharomyces the complex has a heterotetrameric stoichiometry consisting of one copy each of Ski2p and Ski3 and two copies of Ski8p.

Genes annotated directly (2):
- skic3.L (SKI3 subunit of superkiller complex L homeolog): part of, IEA; ISS
- skic8.L (SKI8 subunit of superkiller complex L homeolog): part of, ISS

Identifier: GO:0055087
Parent terms: is a protein-containing complex; part of cytoplasm
